HMGB1 human tf ARCHS4 coexpression
Homo sapiens, Enrichr library ARCHS4 TFs Coexp

Set type: genes whose expression correlates most with the named gene across public RNA-seq samples
Resource: http://amp.pharm.mssm.edu/archs4

Genes (299):
ABHD17B, ABRACL, ACAT2, ACTL6A, AK6, ANAPC15, ANP32E, AP3S1, ARL6IP1, ASF1A, ASPM, ATAD5, AURKB, B3GNT2, BARD1, BCCIP, BEX3, BIRC5, BLM, BNIP3P17, BRCA2, BRIX1, BUB1, BUB1B, BUB3,
BZW1, C11orf58, C4orf46, C8orf88, CACYBP, CBX3, CBX5, CCDC138, CCNB1, CCNB2, CCNE2, CCT8, CDC123, CDC25C, CDCA3, CDCA7, CDCA7L, CDK1, CDKN3, CEBPZ, CENPE, CENPK, CENPM, CENPN, CENPQ,
CENPU, CEP83, CIAO2A, CIP2A, CKAP2, CKAP2L, CKS1B, CKS2, CLSPN, COX16, CPSF3, CRIPTO, CRIPTO3, CSE1L, CTC-554D6.1, DBF4, DCAF13, DCK, DCP2, DDIAS, DEK, DEPDC1, DEPDC1B, DLGAP5, DNAJC19,
ECT2, EEF1E1, EIF1AX, EIF3M, EIF4E, ENY2, ESCO2, ESF1, EXOSC8, EXTL2, FABP5, FAM120A, FANCI, FANCL, FBXO5, FEN1, FKBP3, GEN1, GGCT, GINS1, GINS2, GMNN, GTF2A2, GTF3C6, GTSE1,
HAT1, HAUS1, HELLS, HJURP, HMGB1P5, HMGB2, HMGB3, HMGN2, HMGN3, HMMR, HNRNPA1, HNRNPA2B1, HNRNPDL, HNRNPR, HOXA10, HSPD1, HSPE1, IDH1, ILF2, INTS7, KIF11, KIF14, KIF15, KIF18A, KIF20B,
KIF23, KIF4A, KNOP1, KNSTRN, L1TD1, LBR, LDHB, LNX2, LRR1, LRRC34, LSM12, LSM3, LSM5, LTV1, LUZP6, MAD2L1, MAGOHB, MAIP1, MCM10, MCM3, MEIG1, MELK, MGME1, MINPP1, MIS18A,
MIS18BP1, MMS22L, MND1, MORF4L1, MRPL13, MRPL15, MRPL39, MRPS18C, MSH2, NAE1, NAP1L1, NASP, NCAPG, NCAPH, NDC80, NDUFAF4, NEK2, NFYB, NIFK, NIFKP3, NME1, NOP58, NPM1, NUDT15, NUF2,
NUP37, NUP54, NUSAP1, OIP5, OR10AE1P, PAICS, PAK1IP1, PARPBP, PBK, PCLAF, PCNA, PFDN4, PIMREG, PLK4, POLD3, POLE2, POLR3G, POMP, PPP1R12A, PRDX3, PRIM1, PRPF40A, PRR11, PSAT1, PSIP1,
PSMA2, PSMA3, PSMA4, PSMB5, PSMB6, PSMD14, PTGER2, PTMA, PTTG1, PYURF, RAD51AP1, RAD54B, RAN, RBBP4, RBMX, RBX1, RFC3, RFC4, RFC5, RMI1, RNASEH2A, RP11-211A18.1, RP11-240B13.2, RP11-294C11.5, RP11-350O14.18,
RP11-49K24.5, RP11-697E2.9, RPA3, RPL39L, RPS3AP30, RRM1, RTRAF, RWDD4, SAAL1, SALL3, SARNP, SCAI, SET, SGO1, SGO2, SINHCAF, SKA1, SKA2, SKA3, SLC16A1, SMC2, SMC3, SMC4, SNRPA1, SNRPD1,
SNRPD3, SNRPE, SNRPF, SNRPG, SPC24, SPDL1, SRP9, SRSF10, SRSF3, SRSF7, SSB, SSBP1, SUMO1, SUMO2, SUPT16H, SUV39H2, SYNCRIP, TCEAL8, TERF1, TIMCC, TIMM21, TIPIN, TMPO, TMX1, TOMM5,
TOP2A, TPRKB, TRA2B, TRIM59, TRMT10C, TSLIG3B, TTK, TUBA1B, UBE2C, UBE2N, UBE2T, UBE2V2, UHRF1, USP44, UTP18, VN1R82P, VRK1, WDFY1, WDHD1, XRCC5, ZNF22, ZNF714, ZSCAN16, ZWINT
